GO term: molybdate ion transport
Species: Dictyostelium discoideum
Database: Gene Ontology annotations
Description: The directed movement of molybdate (MoO4 2-) ions into, out of or within a cell, or between cells, by means of some agent such as a transporter or pore. Molybdate is the bivalent anion derived from molybdic acid.
Identifier: GO:0015689
Parent terms: is a inorganic anion transport
Aspect: biological process
Evidence codes: IEA electronic annotation

Genes annotated directly (1):
- DDB_G0283633 (hypothetical protein): involved in, IEA
